GO term: regulation of phospholipase activity
Species: Danio rerio
Database: Gene Ontology annotations
Description: Any process that modulates the frequency, rate or extent of phospholipase activity, the hydrolysis of a phospholipid.
Identifier: GO:0010517
Parent terms: is a regulation of hydrolase activity
Aspect: biological process
Evidence codes: IMP mutant phenotype

Genes annotated directly (1):
- vps51 (VPS51 subunit of GARP complex): acts upstream of or within, IMP PMID:20816853
